Organism: Homo sapiens
Source: Harmonizome dataset PhosphoSitePlus Phosphosite-Disease Associations
Set type: disease
Association: protein-disease associations where mutation of phosphosite on protein is implicated in disease
Measurement: association by literature curation

Genes (7):
- ACIN1 (apoptotic chromatin condensation inducer 1)
- CBL (Cbl proto-oncogene)
- FLT3 (fms related receptor tyrosine kinase 3)
- AKT1 (AKT serine/threonine kinase 1)
- CSF2RB (colony stimulating factor 2 receptor subunit beta)
- EIF4EBP1 (eukaryotic translation initiation factor 4E binding protein 1)
- SRC (SRC proto-oncogene, non-receptor tyrosine kinase)

Gene set: acute myelogenous leukemia
